Organism: Xenopus tropicalis
Source: Alliance of Genome Resources disease annotations
Evidence codes: IEA electronic annotation

Associated genes (1):
- phactr1 (phosphatase and actin regulator 1): implicated via orthology, IEA based on PHACTR1 (Hsa)

Disease: developmental and epileptic encephalopathy 70
A developmental and epileptic encephalopathy characterized by onset in the first months of life of of epileptic spasms or seizures, hypsarrhythmia on EEG, severely delayed psychomotor development with impaired or absent walking and language skills, and moderate to severe intellectual impairment that has material basis in heterozygous mutation in the PHACTR1 gene on chromosome 6p24.1.
Identifier: DOID:0112206
Synonyms: DEE70; early infantile epileptic encephalopathy 70; EIEE70; PHACTR1-related condition
Parent terms: is a early infantile epileptic encephalopathy; is a autosomal dominant disease; is a developmental and epileptic encephalopathy
